Organism: Mus musculus (genes given as human orthologs)
Source: Harmonizome dataset Allen Brain Atlas Adult Mouse Brain Tissue Gene Expression Profiles
Set type: tissue
Association: gene-tissue associations by differential expression of gene across tissues
Measurement: gene expression by in situ hybridization

High expression (587):
KLHL22, DCTN2, RCC2, DGKI, KMT5A, UMPS, DHX35, DCAKD, PSMC3, SPON1, ATXN7L2, U2SURP, CLVS2, PCDHA5, KDM4C, SENP1, RANBP6, MED17, STX5, SORBS1, YPEL4, VPS13C, ABHD13, DHX32, MSL2,
CPD, CDC23, ARSJ, C1QL2, FBXO21, EHD1, PIP5K1A, WAC, SLC11A1, DLC1, RNF169, TARDBP, METTL8, TRIT1, HDAC1, LRRTM4, UBALD2, BABAM2, MED25, NXT2, SLC25A51, CERS6, TDP1, PLK5, PHIP,
DGAT2, NARF, RSL1D1, PDZD11, TRIM11, LY6D, TRIM65, TIAL1, UBE2D1, PEA15, DDX41, EZH1, POLG, SETD3, CIITA, GTSF1, DRD3, RBM15, TNFRSF25, CYP7B1, CRLF1, ZPLD1, UNC5A, FNIP2, EPHA7,
MAU2, BCL2L13, TRPC6, TTC13, NSUN7, SBF1, STAG2, TMPRSS3, BLTP2, FABP1, TASOR, MIB2, SLC7A14, ACBD7, SAFB2, SNX15, KLF13, ZNF566, SLITRK3, EDEM2, GPN1, UBP1, SNTB2, DMRTA1, CYS1,
ARL8A, WDR43, PDS5A, PROX1, ZSWIM4, RAMP3, OR4C3, IPPK, NT5C1A, CBFB, STARD7, NEIL1, B4GALT4, RPS6KA2, ERCC1, DCPS, PEX26, ST7, PPFIA2, SPOCK3, KCNJ11, TAB2, ZMYND19, ST18, TNC,
KCNJ3, PTPRS, BAG4, S100A4, CARMIL1, DLX4, MMP28, AQP3, TCP11L2, FAM110B, VPS45, KLHL32, GPR151, GALNT17, FAM163B, PPP1R13B, KYNU, SEC24D, REEP2, NRN1, NUDT13, DSP, PTGER3, MTMR12, CYP2C9,
NT5DC3, KCTD21, PIGB, RASL10A, ZMYND8, RAB7A, ARID4A, EPHA8, DPY19L2, GPR34, WFIKKN1, PLCB2, EMG1, LRFN5, RPS14, FOXO1, GATAD2B, NTF3, DUSP4, TMEM150A, SHISA9, HTR4, LZTR1, MEGF9, MED16,
TSC2, FREY1, ACOT13, CRYGS, PPP1R11, TYK2, NEDD8, BZW1, MPHOSPH10, SHPRH, TDO2, BCL7A, NOP58, ERBIN, MMP10, NGRN, NPRL3, NEK6, SENP2, CSDE1, RNF114, LIN37, REV1, NSMCE4A, MYNN,
MED13, IFT20, IL1RAP, ARL2BP, NPR2, ARHGAP20, RGS16, PCGF3, MFAP3, CCAR1, MED12L, THNSL2, LHFPL2, GNG10, STX2, PCGF6, DIXDC1, SLC66A2, SLC29A1, ORAI2, IRAG1, RALGAPA2, PRC1, CCDC85A, KCNU1,
H2AZ2, OSBPL2, GBA2, C8orf76, CLK4, MFSD8, CDHR5, SIPA1L3, CNOT8, BRPF1, TNRC6C, CRTC1, ITM2B, FABP4, PTPRJ, WDR91, NTNG1, ZDHHC22, SLC25A42, PRDM5, RNF220, TECTA, GNGT2, TBP, L1CAM,
DAPK1, LCT, ZNF277, ACOX1, TIA1, DNM2, MARK3, SYT7, MGA, SLC25A21, GLRX2, MMD2, WFDC5, KIAA0232, MATCAP1, TSSK1B, GFOD1, LRRTM1, XRN1, PPP6R2, MARCHF9, PRDM15, SYT9, EIF3A, SLC4A7,
SSRP1, DNAL4, FAM161B, SLC39A6, SMARCC2, GPBP1, TAFA4, HDGFL2, GPR12, PLPP4, LYST, NCOA3, GABRA4, PRKCQ, LRTM2, NDUFS3, KLRG2, SLC44A5, ZCCHC18, LYPD6, CNKSR2, SPATA2, GABBR2, GTPBP10, ELL,
MAP3K2, ZFP90, FYN, RRAS, RNASE12, CYP46A1, PDE4DIP, ZFPM2, OLFM4, DUSP19, NUP133, GKN2, CHML, ZNF280D, UBR7, SPNS2, DALRD3, PDCD1, TELO2, ABHD17C, GCDH, SPATA25, EPHA1, MRPS9, SNX31,
MTG2, GID4, GRID2IP, ZNF689, TSSK4, SMOC2, BLZF1, ADGRD1, RBM12B, PCDHGB4, TTC19, IFITM5, NDUFAF3, NSMF, ZBTB17, DOT1L, CPOX, STUM, ADAMTS17, INTS13, DHX40, NUP85, CCNL1, DERL1, AGFG1,
TLCD4, IQGAP2, ZKSCAN1, DHX33, MSL1, TRIM32, AGO2, GSS, ZNF335, C2CD5, NFKB1, COPS7A, ANXA6, ADARB1, PPP1R26, MARK2, TTLL6, ARHGAP21, LRP1B, SYS1, CACNA1C, CAP2, COQ8A, NLN, CASP16P,
IRAK1BP1, PLEKHG1, SNX29, TTC36, CBFA2T3, FHIP1A, MINDY3, PCDHA13, KCTD6, HMG20A, SLC35E2B, KCNJ9, WDFY1, GARRE1, SH3GL1, AMTN, ARL3, LRP6, CCT2, EMSY, MYO5C, TMEM108, PYGL, TGFBR3, BOK,
MEIOB, SREK1, PKIB, RBM26, TOP1, DIMT1, CDH9, STX12, TIAM1, AHDC1, CLOCK, VGLL2, TRIP13, SCAI, PTCHD4, SHISAL1, SFMBT1, SLC44A2, ITGA7, DCLK2, USF1, CADM2, RPRD1A, TNIK, AMER3,
CCBE1, SF3A3, ARHGEF17, OR9A2, YTHDC1, RMC1, ST6GALNAC3, MAP10, SNRPA1, MRGBP, RNF112, PRKG2, DPF3, FOXRED2, ELK1, FOXK1, ARCN1, SUSD4, LINGO2, SMARCD1, MPRIP, NR3C1, RFX3, CSF2RA, MLLT3,
AP3D1, SPATC1L, PUDP, THG1L, IFT57, UBXN1, PABIR1, CAPN13, MAP2K4, ADARB2, HEY1, KATNA1, CDKL1, ELMO2, CDC42BPA, PRRG1, ARAP3, RASL11A, TBC1D20, CDK7, IGF1R, TBC1D22A, MAS1, CTTN, MB21D2,
TP63, KBTBD2, ASB10, LMNTD2, DTWD2, BBS10, CHRNA4, RGS7BP, SLC24A3, TTC5, RPS15A, SUN1, SIN3B, PCMTD2, MTFP1, KCNC2, UNC79, OR4M1, PTPN3, ARFGAP1, BOD1L1, SCUBE2, KCTD5, DNM1, MRPL30,
ADAMTS19, TNFAIP6, EIF4G1, SACK1C, DOCK11, RYR1, LDAH, SULT6B1, CTNND1, DSCC1, XKR9, CBLN2, ZNF579, PKP2, CD47, ARL6IP5, DPP7, GGT7, OR51E1, VPS13B, JMJD1C, ZMAT4, DCAF13, TANC1, CRMP1,
SENP6, CWC27, ZCCHC7, PDP1, OR52B2, SLC25A34, DPM1, H4C16, C19orf18, MLF2, SFI1, DHDDS, CDON, NSF, FYCO1, CDH8, FBXO4, RNF19A, CNTN5, MTMR1, LRRN2, BCCIP, KDELR1, CUL9, UQCC4,
HAUS5, NXPH2, ZC4H2, ARHGAP39, HSBP1, TOGARAM1, FAM89A, ZNF644, SQSTM1, PUF60, TIMMDC1, MRPS15, TTC14, LOC100506944, NFKBIL1, FZD5, SLITRK6, RPP25L, UTP14C, MTCH2, DOCK10, MFN2, PRKCD, SRRT, OXCT1,
SCN3A, MTCH1, ANKRD34C, VEGFD, ADAMDEC1, LEF1, TOLLIP, NDUFS4, RTN1, ASAP2, MARCHF10, CSTF2T

Low expression (367):
MMP11, EPX, DNASE2, TAP2, CD200R1, FAM76B, GNPDA2, KCNK13, ETAA1, GMDS, DNAJB12, ARHGAP26, TMEM255B, RAB22A, CBLC, BMP2K, STAC2, AOX1, SDF2, PDIA3, SLC44A4, AGRP, LOX, COX4I2, CRH,
LDOC1, GNG11, GHDC, JAM2, RPAP1, CLU, CLEC1B, SLC33A1, ZBED5, KCNIP1, PAX9, GABRA6, LOC81691, FGD6, MCRIP2, GMFB, ZDHHC19, EPS8L3, MCOLN3, PDIA2, CCKBR, THTPA, SNX5, MEIS2, CCL22,
SBNO1, GRIN3B, KRT7, REX1BD, PCSK1, ELOC, COL6A1, FBN2, B4GALT6, RUBCNL, LIAS, CCN2, MAGEB5, DNER, IMPA2, COL5A2, ADAMTSL5, PID1, DLX2, ESS2, TRIQK, CCL1, HMOX1, KCNV2, SLC5A11,
TAX1BP1, LMBR1L, CRIPTO, CNR1, CCN4, ADAM33, SLC51A, SGCD, LMX1B, UBL5, DLX1, HLCS, NR1I3, TSHZ2, HOXD8, MPPE1, PGD, FFAR4, WASHC1, SERPINI1, LY6G5C, BCR, COIL, RAX, DTNBP1,
XKR8, ZSWIM3, SLC22A13, PLBD1, SLC32A1, SFRP1, HIP1, ADAM2, ZCCHC4, OMG, LAIR1, PKIG, SLA, DLK1, POLH, VPS37A, ETV6, STX1B, KCNA10, RPN1, ENPP2, LIMS1, CNTLN, DAD1, GNAT1,
FBLN7, GAD2, FAM124B, DDIT4L, CMTM4, AGTR1, MTERF2, NEGR1, ZG16, PLET1, SLC16A3, IL36R, S1PR4, SCG3, COMMD1, KANK2, CPA1, CMC2, MT-ND3, ATAD2B, LIFR, ATP6V1C1, MCTP1, NTRK2, HSD17B2,
PAPOLA, IDO1, SLC16A4, GSTA3, IMPG2, TFF3, SYNC, HSPB2, BLTP3A, GFUS, ITFG1, NUAK1, PKD1L3, ALKBH1, UBE2L6, SLC25A31, BOLL, MEFV, ZNF474, UGP2, ZNF274, TMEM97, DNAH14, BEST2, OS9,
MAPK15, FOXB1, SLC35B2, ATP5IF1, ARHGEF12, GOLGA7B, FGF19, ERAP1, NIPBL, PCSK9, LINS1, NIBAN1, DSC3, URGCP, ARL5A, ALDH1L2, ADGRL2, RBP4, TMEM234, NELFE, CLDN9, MNX1, SMPD1, TRAPPC2L, EVA1A,
IL36B, TMEM218, SPATA31F1, CYP2U1, AADAC, PCTP, MPZL2, SMC1B, AASDHPPT, RGSL1, SIX1, STIL, GXYLT2, STEAP1, FAM162A, CBX3, NUPR1, FER1L5, ACADL, POLD2, EXOSC6, COL7A1, PAFAH2, OAS1, ASAH2,
EPB42, PDGFD, LXN, CCDC42, GOLGA4, SLC31A2, CREB3L2, HCAR2, GZMH, SLC37A1, NEK2, NSMCE1, CATSPERG, CDKN2A, HTR5A, TRIB1, ITGA2B, PON3, LRRC34, ANGPT1, GAD1, SCAMP3, CXCL16, BCL2L10, TLR6,
CFAP58, MAPRE1, TMC2, ACYP1, PRELP, PNRC2, IHH, TMEM240, TNPO1, GEN1, RIPPLY3, FSCN2, IQSEC3, MOB3B, SRMS, SNX27, ASCC3, TMEM160, ZNF446, MCHR1, ETNK2, MAN1A1, TMEM94, METTL22, GPR37,
ADAM19, KIF23, CLEC12A, SLC2A8, CSK, ZNF467, OOEP, GNA14, KLF1, KIT, LGMN, ANKRD29, AMPD1, ZKSCAN8, UTRN, TSTD1, SRGAP3, ROPN1L, ARHGDIG, CEBPE, CPLX4, GTF2B, ADH1C, PRSS12, FHL5,
MMRN2, CREB3L3, CYB5R1, SLC2A10, GNG13, XIRP1, SYT12, RALGDS, SPAG1, EDEM1, ACSM5, GNG5, MSRB2, ABCC6, FRG1, ZDHHC2, ZNF516, KLHL25, TRMT9B, HLA-DQA1, ACTC1, ACE, IDS, SPG7, BTK,
BLOC1S1, PFKFB2, AFP, TBATA, CNDP1, PAX7, DYNLT4, TADA2A, ACSL5, RBMX2, HCN1, TMEM219, PRKCI, C1orf146, TRPC4AP, ICAM1, TRPV2, PADI4, ZNF639, PIK3C2A, TNFRSF12A, CAMK2G, NUDT16, SLC26A6, MTSS2,
INPP5F, HTR2A, ORMDL3, CYP24A1, RASSF7, C1GALT1, KCNT1, PMCH, CFAP65, RHEBL1, SGO1, SINHCAF, PARM1, GPR85, ADAM32, PRPF4, UGT1A4

Gene list: intermedioposterior nucleus
